Organism: Homo sapiens
Source: Harmonizome dataset DisGeNET Gene-Disease Associations
Set type: disease
Association: gene-disease associations curated from genetic association studies
Measurement: genetic association by data aggregation from genome-wide association and other genetic association studies

Genes (14):
- TYR (tyrosinase)
- RANBP2 (RAN binding protein 2)
- SMNDC1 (survival motor neuron domain containing 1)
- CCL2 (C-C motif chemokine ligand 2)
- PIK3CA (phosphatidylinositol-4,5-bisphosphate 3-kinase catalytic subunit alpha)
- TRPC1 (transient receptor potential cation channel subfamily C member 1)
- EDN1 (endothelin 1)
- TYRP1 (tyrosinase related protein 1)
- PRSS1 (serine protease 1)
- SFRP2 (secreted frizzled related protein 2)
- FGFR3 (fibroblast growth factor receptor 3)
- CCR2 (C-C motif chemokine receptor 2)
- KRT5 (keratin 5)
- TNF (tumor necrosis factor)

Gene list: Solar Lentigo
Link: https://www.disgenet.org/browser/0/1/0/C0036651
